Organism: Homo sapiens
Source: ChEA3 tissue library, prostate
Content: genes co-expressed with the factor in samples of this tissue

Co-expressed genes (300):
TRMT2A, ESS2, FDX2, PGP, RITA1, NSUN5, TIMM22, MED16, NTMT1, MRPS11, CISD3, JMJD8, TRMT61A, OAZ1, ALKBH4, UQCC3, NR2C2AP, ALKBH7, MRGBP, SLC37A4, PYCR3, TIMM13, MGMT, COPS6, DNAJC30,
FIBP, MEA1, ZNF689, MPV17L2, ZNRD2, MIEN1, LIPT2, TIMM50, NLE1, SFXN4, NDUFS6, PPCDC, NABP2, DNLZ, TIMM8B, SURF2, HOXC9, RPL36, APRT, ECE2, NELFE, RP11-561B11.2, POLR2L, SUPT4H1, CTU1,
GCDH, ATG4D, TMEM11, TMEM223, DNASE2, RPL13, GFER, ANAPC7, EME1, RPS26, GINS2, P2RY11, GADD45GIP1, ELOB, PSMC5, DNAJB12, TEDC1, ORMDL2, METRN, ELP5, STK16, SMDT1, TYSND1, TIMM29, IGFLR1,
PSMC3, DGCR6, GEMIN7, FOXP3, ARHGEF39, DMAC1, HAUS5, IMP4, TUFM, MRPS7, SLC39A4, SLC19A1, TM7SF2, MMP24, LIN7B, ZNF771, CINP, RNASEK-C17orf49, TRPM2, MRPL34, DBIL5P, SNRNP48, BLOC1S1, JOSD2, CABP7,
CTC-260F20.3, POC1A, TRAPPC5, ORAI1, AD000671.6, CTD-2192J16.22, DRG1, MMAB, POLR2E, MBD3, PTRH1, C19orf25, SPOUT1, FUZ, HDDC3, C19orf12, RPF2, CIB2, NDUFA6, C1orf35, DHRS7B, DEGS2, PHKG2, U47924.6, ZNF414,
MESD, PECR, RRP1, OR7E14P, PPP2R5D, GP1BB, FAHD1, MCAT, URM1, ITPK1, EPN3, TLCD1, TREX2, YIPF2, NENF, RP11-542C16.2, CCDC34, HMGB1P1, RMND5B, SIX3, OGFOD2, FRG1FP, HDDC2, TRAPPC2L, POLR3K,
FBXL15, RP11-983G14.3, RPP38, JMJD4, RPL13A, CREB3, RSPH9, RPL23AP57, ATP5F1D, BRICD5, RPL35A, PTGDR2, RP11-48B14.1, SIL1, ENOX2, GRWD1, USP27X, MPI, TKFC, ECI1, TSEN34, MXD3, LSM4, CCDC59, GSTZ1,
TBCB, RPS8P10, RP11-734E19.1, YWHAEP1, RP11-315D16.2, CBARP, C17orf67, SNRNP25, SLC46A1, RP11-36C20.1, CCDC74BP1, RPL12P12, RP11-259G18.1, PRMT7, RP11-345J4.5, CCDC137, RPA3, STAG3L4, ST13P2, ANKRD16, RP11-290O12.1, CIMIP2A, EIF5AL1, DGAT1, RPL12P27,
EXOSC9, CRK, SH2D7, PRPF6, NUTF2, HSD17B1, LL0XNC01-131B10.2, SUN3, RP11-130L8.3, SPDYE7P, MGC2752, SRPK2P1, CTC-484M2.1, RPL5P9, NPM1P4, DND1, ZFPM1, GS1-309P15.4, FAM174C, NAIF1, ZNF428, DALRD3, TTC36, MSRB1, NKPD1,
MAPK3, BNIP3P1, HMGB1P5, PHKG1, MIF4GD, GCC1, SLC25A17, PPP1R27, CHID1, RP11-10G12.2, CCDC107, MRPS12, FOXH1, RPL23AP38, B3GNT4, RFC2, ASL, RPL13AP3, RP11-23E10.4, RP11-692M12.5, MRPL52, COA8, PIGX, POP7, HMGN2P3,
ZNF526, MYO19, RP4-785G19.2, ARPC5L, EAPP, UCK2, POLD4, EEF2KMT, GGTA2P, SHC1P2, SLC49A3, RP11-480O10.2, ROM1, RP11-434D2.9, UQCC2, RPL21P122, FAM110A, AP3D1, GPANK1, ANKRD19P, DNAJC17, RALY, AC007192.4, EMILIN3, FAM133DP,
GAGE1, RPL13AP6, YBX1P1, NDUFA3, COX4I1, RPL5P12, ALG12, CNP, BCDIN3D, FAM78A, TEKT3, SLC27A4, COIL, MRPL2, CHCHD5, NR1I3, RPL38, NMT1, TENT4B, TBCAP3, GABBR2, RPL12P42, GPAT4, RP11-356M20.2, SOX12

Transcription factor: THAP7 (THAP domain containing 7)
